Organism: Homo sapiens
Source: Harmonizome dataset WikiPathways Pathways 2024
Set type: pathway
Association: protein-pathway associations from curated pathways
Measurement: association by literature curation

Genes (66):
- APC (APC regulator of Wnt signaling pathway)
- FZD6 (frizzled class receptor 6)
- AXIN1 (axin 1)
- AKT1 (AKT serine/threonine kinase 1)
- CDKN1A (cyclin dependent kinase inhibitor 1A)
- CTNNB1 (catenin beta 1)
- FZD10 (frizzled class receptor 10)
- PAK1 (p21 (RAC1) activated kinase 1)
- NCK1 (NCK adaptor protein 1)
- JUN (Jun proto-oncogene, AP-1 transcription factor subunit)
- PFN1 (profilin 1)
- ROCK2 (Rho associated coiled-coil containing protein kinase 2)
- GRIA1 (glutamate ionotropic receptor AMPA type subunit 1)
- PTK2 (protein tyrosine kinase 2)
- FZD9 (frizzled class receptor 9)
- NOS1 (nitric oxide synthase 1)
- NEFH (neurofilament heavy chain)
- TMSB4X (thymosin beta 4 X-linked)
- FN1 (fibronectin 1)
- CBL (Cbl proto-oncogene)
- EGFR (epidermal growth factor receptor)
- DAAM1 (dishevelled associated activator of morphogenesis 1)
- FZD8 (frizzled class receptor 8)
- MYC (MYC proto-oncogene, bHLH transcription factor)
- ACTA1 (actin alpha 1, skeletal muscle)
- WNT16 (Wnt family member 16)
- WNT11 (Wnt family member 11)
- STAT5A (signal transducer and activator of transcription 5A)
- PFN3 (profilin 3)
- MAP2K4 (mitogen-activated protein kinase kinase 4)
- PLCG1 (phospholipase C gamma 1)
- PPP2CA (protein phosphatase 2 catalytic subunit alpha)
- PFN2 (profilin 2)
- ERBB2 (erb-b2 receptor tyrosine kinase 2)
- RHOA (ras homolog family member A)
- ACTR3 (actin related protein 3)
- MAP2K1 (mitogen-activated protein kinase kinase 1)
- GSK3B (glycogen synthase kinase 3 beta)
- FZD3 (frizzled class receptor 3)
- FZD5 (frizzled class receptor 5)
- NEFL (neurofilament light chain)
- ACTR2 (actin related protein 2)
- NEFM (neurofilament medium chain)
- FZD4 (frizzled class receptor 4)
- SOD1 (superoxide dismutase 1)
- PIK3CG (phosphatidylinositol-4,5-bisphosphate 3-kinase catalytic subunit gamma)
- PFN4 (profilin family member 4)
- GPX1 (glutathione peroxidase 1)
- FZD2 (frizzled class receptor 2)
- DVL1 (dishevelled segment polarity protein 1)
- SRC (SRC proto-oncogene, non-receptor tyrosine kinase)
- FZD1 (frizzled class receptor 1)
- CDKN1B (cyclin dependent kinase inhibitor 1B)
- MYLK (myosin light chain kinase)
- RAF1 (Raf-1 proto-oncogene, serine/threonine kinase)
- TGFA (transforming growth factor alpha)
- ELK1 (ETS transcription factor ELK1)
- ERBB4 (erb-b2 receptor tyrosine kinase 4)
- MYL1 (myosin light chain 1)
- MAPK1 (mitogen-activated protein kinase 1)
- FZD7 (frizzled class receptor 7)
- CAMK1 (calcium/calmodulin dependent protein kinase I)
- SHC1 (SHC adaptor protein 1)
- MAPK8 (mitogen-activated protein kinase 8)
- GRB2 (growth factor receptor bound protein 2)
- SOS1 (SOS Ras/Rac guanine nucleotide exchange factor 1)

Gene set: Physico chemical features and toxicity associated pathways
Link: https://www.wikipathways.org/pathways/WP3680.html
